Organism: Rattus norvegicus
Source: miEAA, miRWalk GO mature

microRNAs (20):
- rno-let-7i-5p
- rno-let-7b-5p
- rno-miR-146a-5p
- rno-miR-34a-5p
- rno-miR-320-3p
- rno-let-7a-5p
- rno-miR-138-5p
- rno-miR-322-5p
- rno-miR-382-5p
- rno-miR-129-5p
- rno-miR-338-3p
- rno-let-7d-3p
- rno-miR-185-5p
- rno-miR-92a-3p
- rno-miR-15a-5p
- rno-miR-223-3p
- rno-let-7c-5p
- rno-let-7b
- rno-miR-16-5p
- rno-let-7i

microRNA set: GO0045444 fat cell differentiation
